dorsal spinal cord development
Homo sapiens, miEAA, miRPathDB GO Biological process mature

microRNAs (1):
hsa-miR-128-1-5p
